Gene list: isthmus
Species: Mus musculus (genes given as human orthologs)
Database: Harmonizome dataset Allen Brain Atlas Adult Mouse Brain Tissue Gene Expression Profiles
Set type: tissue
Association: gene-tissue associations by differential expression of gene across tissues
Measurement: gene expression by in situ hybridization

High expression (582):
KNDC1, ATP1B2, GRIA4, CADM3, MLPH, KRABD3, KCNN3, PIGG, KMT2A, MTCL1, RNF112, MAB21L4, HCN4, PREX2, RPTOR, NR1I2, ACOT2, CDC42BPA, LIN28A, EN2, TMBIM1, APPL2, UAP1L1, CNTN6, OPTC,
PCBP4, MAPKBP1, CHERP, HNRNPL, B3GNT5, UBE2L3, CEP120, CBLL1, PPP6R2, CDKN1B, ARRB1, FGF7, CLCA4, ITPRIPL2, GPR180, GRIK2, NEUROD1, NAT8B, MMP24, PHC2, PAQR6, MYBPC1, MPP3, B3GALNT2, EHD2,
RELA, FAM78B, PRSS57, DIPK2A, TBX3, LRIG1, ASTN2, GRM4, LHPP, THRAP3, IMPDH1, CCL3L3, COXFA4L2, ALPK2, H4C16, CASQ2, ZNF787, ZIC1, APH1B, PPFIA1, CHN2, MAZ, FOXK2, RNF19B, NREP,
PES1, CCNK, CORO2B, GPR63, HERPUD2, DDX17, C1orf21, ARHGAP5, PCSK6, PSPC1, CNR1, CEP126, POLR3K, HIPK2, ZNF445, DGKZ, SPRY3, CBLN1, MRTFB, TMEM47, PEX13, SLC9A3, ATN1, PCP2, ST8SIA5,
TIMP4, DUSP10, DPF3, HOPX, PTCHD4, PCDHAC2, GDF10, PTPRZ1, DIDO1, PROP1, RMDN3, LHX9, PI16, RPRD1B, LOC100507656, DUSP5, PDE5A, TEX261, MRGPRX4, TJP2, DAP, SLC1A6, FAM107A, THEM4, GNG13,
RCOR2, ABLIM1, ATP2A3, ERC1, EIF2AK2, LGI4, ZNF780B, STRN3, KCNC1, FAM107B, PIM1, PMM2, CEP76, UBN2, CYTH3, SYBU, GPR37L1, SYNDIG1, MTSS1, PAXBP1, PLXDC1, CD248, CALHM2, GAREM2, KRT76,
MRPL9, HBEGF, DGKD, CDC42EP4, DAO, CBLN3, RBL2, TRPC3, GIT2, SNRK, LHX1, SLC41A3, RELN, PITPNM1, ATXN7, PIEZO1, PROK2, RDH11, SNRNP200, PTPRR, SFXN5, SMG1, MTCH2, DCUN1D5, TSPAN11,
PLEKHD1, ETV1, SMARCD2, PRKG1, GALNT13, RO60, SLC4A4, KCNT1, KITLG, ARHGAP31, EMC7, SCRN1, BTG1, GDPD1, RIMS2, STK17B, PCGF2, ODF2, CRTAM, TREH, ACSBG1, PRPF38B, CDH22, ST3GAL2, METRN,
CEP72, LCAT, AFF1, LURAP1, NEXN, ARAP1, INPP5E, CERK, G6PD, FOXP4, EFHB, KHNYN, HSD11B1, CELF4, CHD7, OR1L8, RICTOR, RGL3, CEP295NL, SYNE1, RAPGEFL1, ALS2, SLC35C1, HK2, IL16,
NPAS3, PPARGC1B, POGK, SEPTIN2, FNIP2, SPTB, HEPACAM, TMEM201, THAP12, SLC25A18, RPS6KA1, ARHGEF37, EXPH5, GSAP, PTPRM, MAX, GRID2, MIA3, WSCD2, RUSC1, INPP4A, MRPS15, TMEM109, PALM, ZNF687,
SLC22A4, DNM3, ACKR1, KIT, PRDM16, SVIL, ZDHHC14, PHACTR4, A2M, MYORG, TTLL5, SMC3, TMEM94, ZBTB46, MTUS1, CDIN1, GNA13, NAV2, TST, PIGS, MAN2A2, PRAG1, SLC20A2, PDP2, CATSPER1,
VPS13B, PEPD, CALB2, ZNF219, ORAI3, IGLON5, PAGR1, PHF8, WNT3, GRIN2C, LRRFIP1, HOMER3, CCNT2, ZNF394, PSD2, DRG2, CDH15, POLR1B, JMJD1C, NWD1, DOCK9, EDNRB, PCED1A, TOMM40L, UBL7,
OPN3, TMEM145, ASPH, VWCE, STAC, PTPN13, PKP3, ITCH, MYBPC3, MLLT6, CARD6, NTN1, ZNF526, GSKIP, EEF1AKMT1, SRD5A3, FAM117A, TMEM64, SESTD1, RRP1B, MALT1, SAXO5, LALBA, WIZ, RNF43,
TREML1, SIX2, CHGB, CXCL14, CNPPD1, DCK, ST8SIA2, FGD3, ATXN7L1, SKI, CUL3, UBASH3B, GLIPR1L2, SLC7A8, TMEM41A, ARHGAP26, INTS6, VIM, XRCC1, KCNA6, AKT2, KRT27, VPS37D, SLC66A2, KCNK10,
CDK17, CCDC28B, INTS11, PYCR1, SCN2B, CDK5RAP2, SLC6A1, MCC, SELENON, FMOD, CALU, DIPK1C, SFR1, SOX15, JUP, LIN7A, GLI1, DPP6, GLDC, HPCAL1, PLPP6, PHF3, MPEG1, PIGK, HIF3A,
PLP2, BCAR1, NEUROD2, LGR4, TRIM10, PCDHGA8, ITGB1BP1, PDCL, TFCP2L1, DIPK1B, PCDHGC3, SLC35D1, PWWP2A, PLEKHG2, PTPRA, RFX4, YPEL2, PPP2R5B, HDAC8, PPP1R17, EXTL2, SMOX, ELOVL2, PHACTR3, SLC1A3,
ZNF775, COL18A1, SPOP, MRPS25, ARFRP1, STRIP2, ZNF142, BRD10, H1-0, TSPAN15, KCNIP4, MMP25, ARFGAP1, LAMTOR3, LRP8, LXN, SAT1, PATJ, THOC2, SEC31B, TAF1C, NOBOX, SPECC1, UQCR10, TNC,
SYTL3, CRHR1, PPM1B, ZIC2, MANBA, CLDND1, HTR1B, SLC25A40, PCDHGA9, KCTD2, CTHRC1, CAMKK2, SRRM4, TOLLIP, RXYLT1, FRS2, DIRAS2, PDHX, PAPPA2, AQP4, HECTD4, IDE, DEGS1, HYLS1, SELENOS,
GFM2, BRPF1, RNH1, ANO6, DYTN, P2RX4, QRSL1, CHML, WFDC5, TSPAN31, PELP1, DCAF6, SCNM1, PTPN9, RMND5A, COMMD2, AGTRAP, LAPTM4B, PLA2G7, RPS6KB2, DOK1, THSD7A, VGLL3, PRIMPOL, PSEN2,
BTBD1, IER3, CYP4F12, RGS8, ZRANB1, WNK2, COX17, BTBD3, PPDPF, CCNI, RAB43, KHSRP, DYNLT1, EML5, SYNE2, GPRC5C, RAD9A, ARHGAP33, HES3, PTPRC, GFY, PAX6, UGGT2, AIFM3, CABP4,
POLE4, LRCH1, FAR2, TUT4, DACH1, TXLNB, PLA2G2F, ZFP36L1, PDE9A, ICMT, CNKSR3, ZMIZ1, TSPAN9, PIGC, CDH18, GTPBP10, NTM, IPO5, SPHKAP, PLEKHO2, PCDHGB2, DUS3L, MIER1, STAP2, SLC7A10,
SRGAP2, ZNF799, PHF2, DNAJC3, CNBP, SLC9A5, CKAP4, LRRC20, SRL, CELSR1, KATNB1, PLA2G2E, PALS2, TEX2, SRI, TIPE2, HOXA3, HERC3, OPA3, PTAR1, INPP5A, SRRT, PTPN22, STK36, EBF1,
MAST1, LUZP2, ITGA3, SEC61A1, LINGO3, LOC390937, RIMS3, ERRFI1, TPST2, MEGF10, GAB2, CEP85, SHANK3, FOSL1, HOXD1, CREG1, ITGA2, MPZL1, IK, PSORS1C2, KIF13A, HHEX, MYO10, GOLGA7B, RAB5B,
BOC, SLAIN2, FBXO24, NFE2L3, TTLL4, CNDP2, SNX17

Low expression (251):
KISS1, KISS1R, GABRR1, DPP4, OR2T8, CLEC4A, CALCRL, MACIR, ADRB1, NT5DC2, CATSPERZ, PLEK, ANKRD17, SLC2A9, SH3GL3, SRPX, PLGRKT, GNA14, MYL6B, ASXL3, CYP8B1, AURKC, RALGPS2, MAB21L3, PRR15L,
OR8H1, CD300LB, ZNF524, GRPR, IL20RB, BARD1, GDF5, FOXM1, SLC22A1, NARS2, TERF1, TFPI2, NR0B1, BEND7, FMO2, POLR1H, SLCO1A2, RAPGEF6, PGM2, PRDM1, CDC14B, PGLS, MRNIP, MYOCD, KLK9,
ARHGAP19, ASCL2, TP53INP1, ALX3, ARPC1B, ZNF189, ACOT12, LYPD8, CHEK1, HOXA4, PHKA2, N4BP2L1, UGT2A1, PCGF6, ZSCAN20, CDC14A, IL18BP, FUCA2, YBEY, PEX11G, LRRC25, SFXN2, CRYZ, TFPT, WDR47,
LY96, TUBA1B, SART1, LANCL2, CDRT4, GPX6, TIPIN, NUDT15, MTAP, ASPDH, CWC25, ABHD17C, PRPF38A, ZFP64, MRGPRD, KLHL21, HTR2A, RBL1, RGS4, ATXN7L3B, EXOSC2, CETN2, LMAN1L, SPINK1, PSMA7,
IL4, CASP4, LEF1, EIPR1, DSG1, EVI2B, EGF, SLC51B, TSPAN10, NLE1, NEIL2, AHRR, AMHR2, KLHL5, ENTPD5, SLC1A1, PRF1, CARD11, CAV3, RBM19, LINS1, GSTM3, DCXR, ARF5, TESMIN,
BORCS5, VPS54, C3orf52, FSCN2, DEDD, PCNA, HSP90AB1, ZXDC, PPIA, GTSF1, BMP4, NUDT16, BNIPL, DUSP19, KLHL10, LTO1, GPR61, TBC1D14, WEE2, MC4R, NOL3, CD3E, FIGLA, BCL2L2, DR1,
TSEN34, XPO7, HOMER2, ZCCHC9, MIXL1, PTPRH, PNMT, ALK, CDC42EP2, AP5M1, CCNB3, SIDT1, SWI5, DENND4A, DDI2, DNAJB9, CARM1, POLR2C, PRICKLE2, RIOK3, HS6ST3, GALNT16, CHST9, CRTAC1, EXTL1,
IL2RG, RCC1, HNF4A, DLX6, C14orf180, RCCD1, TXNRD2, HCRTR2, GPR82, CD79B, STAG3, NKAPD1, SERPINA10, MARCHF1, WDR4, EPO, DEPDC1B, CAPN6, CD2BP2, SLC13A1, SMC5, PDLIM7, CACNB1, HGFAC, GNL1,
IL1A, UNC119, CPA4, STRIP1, RNF183, PPFIA3, NVL, CARF, TLX1, PPP1R35, MEMO1, DNAJC13, TANGO2, ABCB7, SERPINB13, ADCK5, SERPINI2, ADCK1, NT5C, ZSWIM6, GGA2, PAOX, RORC, LINGO1, TRAIP,
PLA2G6, ASPHD2, SAP18, ACTL6B, SACK1B, PTF1A, XPO1, PPP1R12A, TGFB1I1, POC1A, HSD17B13, CNGA1, PRKAR1B, NMT1, CCL4, GIMAP8, SYN1, ATP1B4, ALDH3A1, HCAR1, PAH, UBE2E3, POLR2K, AKAP1, TEKT3,
TMEM160
